Organism: Homo sapiens
Source: DisGeNET, all sources
Class: Neoplastic Process

Score below 0.1, mostly text-mined (7):
- AFP (alpha fetoprotein)
- SALL4 (spalt like transcription factor 4)
- ALB (albumin)
- ARG1 (arginase 1)
- ERBB2 (erb-b2 receptor tyrosine kinase 2)
- KRT20 (keratin 20)
- LIAT1 (ligand of ATE1)

Disease: Hepatoid adenocarcinoma
UMLS: C1266090
